Regulator: Top2b (topoisomerase (DNA) II beta)
Species: Mus musculus
Database: RegNetwork

Targets (18):
Phf10, Arid1a, Smarce1, Smarcd3, Smarcb1, Actl6b, Fasn, Smarca2, Smarca4, Actl6a, Smarcc2, Chaf1a, Smarcd1, Baz1b, Smarcd2, Smarcc1, Aicda, Pou5f1
